kinesin binding (GO:0019894)
Caenorhabditis elegans, WormEnrichr library GO Molecular Function 2018

Set type: genes annotated to a Gene Ontology molecular function

Genes (9):
- air-2 (Aurora/IPL1-related protein kinase 2)
- kca-1 (Kinesin Cargo Adaptor)
- klc-2 (Kinesin light chain)
- osm-5 (Intraflagellar transport protein 88 homolog)
- ptl-1 (Microtubule-associated protein)
- syd-2 (Liprin-alpha)
- tcc-1 (Ribosome-binding protein 1)
- unc-16 (JNK-interacting protein)
- unc-76 (MitMem_reg domain-containing protein;UNC-76)
